GO term: response to nutrient
Species: Aspergillus nidulans FGSC A4
Database: Gene Ontology annotations
Description: Any process that results in a change in state or activity of a cell or an organism (in terms of movement, secretion, enzyme production, gene expression, etc.) as a result of a nutrient stimulus.
Identifier: GO:0007584
Synonyms: response to nutrients
Parent terms: is a response to nutrient levels; is a response to chemical
Child terms with annotated genes: cellular response to nutrient (4)
Aspect: biological process
Evidence codes: IBA biological aspect of ancestor

Genes annotated directly (1):
- ANIA_08559 (uncharacterized protein): involved in, IBA

Further genes annotated to more specific terms (4):
aldA creB creC nmrA
